# neurological

Organism: Homo sapiens
Source: Harmonizome dataset GeneRIF Biological Term Annotations
Set type: biological term
Association: gene-biological term associations from literature-supported statements describing functions of genes
Measurement: association by literature curation

Genes (229):
ABCC2, ABHD12, ACTB, ADAMTS13, ADIPOQ, ADSL, AHI1, AKT3, ALPL, ANKRD11, ANPEP, AOC3, APOE, APP, APTX, AQP4, ARL13B, ARX, ATIC, ATN1, ATP1A2, ATP1A3, ATP7B, ATXN3, ATXN7L3B,
AUTS2, AVP, BACE1, BDNF, BMP2, BTD, CA8, CACNA1A, CACNA1C, CACNA1D, CACNA1H, CALCA, CD163, CDR2, CEP290, CFAP36, CHI3L1, CHRNA3, CKM, CLCN7, CLP1, CNDP1, CNKSR2, CNTNAP2, COL18A1,
COQ2, CRB2, CRP, CSF3, CSTF2T, CTSV, CX3CR1, CYB5R4, DBH, DCDC2, DGUOK, DNAAF4, DOP1B, DRD2, DTNBP1, EARS2, EEA1, EIF2S3, ELAVL4, ELP3, ENPP2, EPHX2, EPO, ERCC6, FABP3,
FAS, FGB, FGFR3, FKRP, FMR1, FUS, FXN, GAD1, GAD2, GBA1, GCH1, GDNF, GFAP, GJA1, GLUD1, GRN, GTPBP3, HAX1, HCRT, HDAC6, HNRNPA1, HOMER1, HPRT1, HRH1, HRH2,
HRH3, HSD17B10, HTRA1, HTT, IGF1, IL18, IL1RN, IL21, IL32, IL4, IL6, INA, ITM2B, KCNC2, KCNC3, KCNH5, KCNJ11, KCNMA1, KIAA0319, KLHL7, KLK6, L2HGDH, LAMA3, LGI1, LRRK2,
MAOB, MAPT, MCOLN1, MECP2, MFN2, MIAT, MIR146A, MIR21, MIR320A, MMP2, MMP9, MPV17, MT-ATP6, MTDH, MVK, NDP, NEFL, NFKB1, NGF, NGFR, NICOL1, NKX2-1, NLRP1, NLRP3, NOS2,
NOTCH3, NPC1, NPPA, NPPB, NPY, NRAS, OLIG1, OLIG2, OPA1, OPA3, PAFAH2, PARP1, PAX6, PDXP, PENK, PGAP1, PHF8, PHYHIP, PLA2G2A, PLAT, PLIN2, PNKP, POLG, PPARGC1A, PPOX,
PRNP, PRODH, PRPF40A, PRPS1, PSEN1, PTEN, PTS, RAB27A, RANBP2, RAPGEF3, RAPGEF4, RBM28, RELN, RFC1, RFT1, RNASEH2B, RNF213, S100B, SCN1A, SERPINA1, SERPINC1, SERPINE1, SGCE, SHANK3, SLC1A2,
SLC6A4, SNCA, SOX1, SOX10, SPAST, TARDBP, TGM1, TGM6, TH, TIMP1, TLR3, TMED10, TNF, TNFSF13, TPI1, TRPM7, TRPV4, TSC1, TTC19, TWNK, UQCRQ, VEGFA, VHL, XPA, XPC,
XRCC1, YWHAG, YY1, ZNF804A
